autosomal recessive nonsyndromic deafness 94
Rattus norvegicus, Alliance of Genome Resources disease annotations

An autosomal recessive nonsyndromic deafness characterized by prelingual profound sensorineural hearing loss that has material basis in homozygous or compound heterozygous mutation in the NARS2 gene on chromosome 11q14.1.

Identifier: DOID:0111641
Synonyms: autosomal recessive deafness 94; DFNB94; HEARING LOSS, AUTOSOMAL RECESSIVE 94
Parent terms: is a autosomal recessive nonsyndromic deafness
Evidence codes: IEA electronic annotation

Associated genes (1):
- Nars2 (asparaginyl-tRNA synthetase 2, mitochondrial): implicated via orthology, IEA based on NARS2 (Hsa)
